Organism: Homo sapiens
Source: Enrichr library DepMap WG CRISPR Screens Broad CellLines 2019
Set type: genes whose CRISPR knockout reduces the fitness of a cancer cell line
Resource: https://depmap.org/

Genes (369):
ABCG1 ABT1 ACD ACLY ACTR3 ADSS2 AGRN AHR AIP AKTIP AMBRA1 AMFR ANKS6 AP1B1 AP1G1 AP1M1 ARID2 ARPP19 ASPRV1 ATG4B ATMIN ATP1B3 ATP2C1 ATP5F1A ATP6V0E1
ATXN7L3 BBS1 BCAN BORCS7 BORCS8 BRD1 BRD2 BRD8 BRIP1 BTF3 C19orf25 C3orf38 C6orf15 CAD CAMLG CBFB CBLN1 CCDC137 CCDC182 CCDC43 CCDC78 CCNC CCND3 CCR2 CCR5
CDC42SE1 CDKN2AIP CEBPA CEBPB CEBPE CEP55 CERS2 CFC1 CHD1 CHKA CIAO2A CLDN7 CMIP COG5 COG7 COP1 COPS9 CS CTBP2 CTDNEP1 CTRB2 CTU1 CYB5B CYFIP1 DDX39B
DEXI DGCR8 DHFR2 DLX5 DLX6 DNAH5 DNAJB1 DNAJC30 DOCK6 DOLPP1 DPH5 DPPA2 DPPA5 DROSHA DYNLT1 EGLN2 EIF4E2 ELMO2 ELOVL1 EMC6 EP300 EPC2 ESPN FAAP100 FAM110B
FANCF FANCI FANCL FBXW11 FECH FIS1 FLI1 FLII FOXL2 FOXN4 FPGS FSAF1 FURIN GABPB2 GEMIN2 GFPT1 GGNBP2 GNG5 GOLGA6L10 GOLGA6L6 GTF2H2 GTF3C3 H2AC14 H2AC17 H2AC18
H2AC7 H2BC10 H2BC15 H2BC3 H2BC7 H3C8 HBS1L HDAC4 HERC2 HES7 HNRNPA1L2 HNRNPCL1 HOXD13 HS6ST1 HSP90AB1 HSPA8 IFNLR1 IGF2BP2 IMPDH1 IRF2BP2 IRS2 ISYNA1 ITGA4 JMJD1C KCTD2
KIF20A KLHDC4 KMT2A KMT2D KRAS KRTAP10-1 KRTCAP2 KXD1 LCE1E LCN10 LCN8 LEO1 LIG3 LRP8 LSM10 LURAP1 LYL1 MAFG MAP1LC3B MAP3K5 MAPK14 MARCHF6 MATK MBD2 MBNL1
MCM10 MCRS1 MEAF6 MED13L MED24 MED31 MEN1 MGAT1 MGAT2 MMACHC MOK MON2 MSRB1 MTCH2 MUC20 MUS81 MYB MYCBP MYO18A NAMPT NBPF15 NFATC2IP NFE2 NMNAT1 NOCT
NPIPB6 NPM3 ODR4 OGDH OLIG3 OR2A1 OR2T33 OR4N4 OR4S1 OR51M1 OST4 OVCA2 OVOL1 PABIR1 PAGR1 PAICS PAPOLA PARD6B PARD6G PAXIP1 PBRM1 PDCL PDE1C PDS5A PDZK1IP1
PEDS1 PGM3 PGPEP1 PITRM1 PIWIL3 PMM2 PON1 PPHLN1 PRAMEF5 PRKAR1A PRODH2 PRP4K PRPF39 PSAT1 PSMF1 PSPC1 PTAR1 PTPRU PTTG1 RAB10 RAB18 RAC3 RAD1 RAF1 RANBP1
RANBP3 RAP2A RBM12 RBM23 RBM33 RBM34 RBM4 RBM5 RBSN RFK RFWD3 RHEB RHOA RITA1 ROPN1L RPL13A RPL35A RPRD1A RPS6KA1 RSBN1L SACK1C SAMD4B SCYL1 SERF2 SETD1B
SGPP1 SH3BP1 SH3PXD2A SHOC2 SIGLEC1 SIMC1 SIVA1 SLC38A2 SLC39A10 SLC3A2 SLC6A9 SLC7A1 SLX4 SLX9 SMARCA4 SMARCA5 SMARCC1 SMARCD2 SMG8 SMIM5 SMUG1 SNRPA SNRPB2 SOX15 SPI1
SPTLC2 SPTSSA SREBF2 SRPK1 ST6GALNAC4 STK11 STN1 STUB1 SUPT20H SV2A SYNCRIP TADA1 TADA2B TAF12 TAF13 TAF6L TAMALIN TEKT5 THOP1 TLE3 TM2D2 TM2D3 TM7SF2 TMED10 TMEM44
TRAF2 TRIM49C TRMT6 TRNAU1AP TRNP1 TSC22D2 TSLIG1 TTC14 TUBB4A TYMS UBALD1 UBE2G2 UBE2O UBE2Q1 UBE2T UBE4B UMPS UROS USH1G USP17L5 USP22 VPS16 VPS72 VPS8 WASF2
WBP1L WDR48 WDTC1 WRAP53 XPA XXYLT1 YME1L1 YPEL1 YPEL3 ZBTB39 ZC3H11A ZC3HC1 ZCCHC2 ZDHHC11 ZDHHC16 ZEB2 ZNF254 ZNF506 ZP3

Gene list: NOMO-1
